Organism: Mus musculus
Source: singleCellBase
Tissue: Retina

Markers, PMID 31676603 (1):
Lif

Markers, PMID 31775049 (2):
- Glul (glutamate-ammonia ligase)
- Rlbp1 (retinaldehyde binding protein 1)

Markers, PMID 32457148 (1):
Lhx2

Markers, PMID 32734440 (25):
Aldh1l1, Hes1, Dbi, Gpr37, Apoe, Vim, Clu, Itm2b, Gfap, Dkk3, Ca14, Pdgfra, Acsl3, Glul, Ptn, Aqp4, Dtx2, Spc25, S100b, Ca2, Slc1a3, Col9a1, Pax6, Sparc, Rlbp1

Markers, PMID 31170999 (4):
Vim, Slc3a2, Rlbp1, Glul

Markers, PMID 31843893 (9):
Apoe Dkk3 Glul Gpr37 Hes1 Notch1 Rax Rlbp1 Slc1a3

Markers, PMID 32166783 (10):
- Apoe (apolipoprotein E)
- Clu (clusterin)
- Crabp1 (cellular retinoic acid binding protein I)
- Crym (crystallin, mu)
- Dkk3 (dickkopf WNT signaling pathway inhibitor 3)
- Gfap (glial fibrillary acidic protein)
- Glul (glutamate-ammonia ligase)
- Gpr37 (G protein-coupled receptor 37)
- Rlbp1 (retinaldehyde binding protein 1)
- Slc1a3 (solute carrier family 1 (glial high affinity glutamate transporter), member 3)

Markers, PMID 32650816 (3):
Rlbp1, Pax6, Vsx2

Markers, PMID 33326790 (1):
Rlbp1

Markers, PMID 33326790 (1):
Stat1

Markers, PMID 33326790 (1):
- Dll3 (delta like canonical Notch ligand 3)

Markers, PMID 33326790 (1):
- Otx2 (orthodenticle homeobox 2)

Cell type: Muller cells, Retina
Subtypes: Muller glia cells
Papers: Disrupted Blood-Retina Lysophosphatidylcholine Transport Impairs Photoreceptor Health But Not Visual Signal Transduction | Cell-Type-Specific Complement Expression in the Healthy and Diseased Retina | Forward genetic analysis using OCT screening identifies Sfxn3 mutations leading to progressive outer retinal degeneration in mice | Single-cell transcriptome analysis of the Akimba Mouse retina reveals cell-type-specific insights into the pathobiology of diabetic retinopathy | Reactive microglia and IL1beta/IL-1R1-signaling mediate neuroprotection in excitotoxin-damaged Mouse retina
